Gene list: Atrial Flutter
Species: Homo sapiens
Database: Harmonizome dataset CTD Gene-Disease Associations
Description: A type of atrial arrhythmia characterized by atrial rates of between 240 and 400 beats per minute and some degree of atrioventricular node conduction block. Typically, the ventricular rate is half the atrial rate. In the EKG; atrial flutter waves are observed as sawtooth-like atrial activity. Pathophysiologically, atrial flutter is a form of atrial reentry in which there is a premature electrical impulse creates a self-propagating circuit. (Human Phenotype Ontology, HP_0004749)
Link: http://ctdbase.org/detail.go?type=disease&acc=MESH:D001282
Set type: disease
Association: gene-disease associations by manual literature curation
Measurement: association by literature curation

Genes (38):
- KCNH2 (potassium voltage-gated channel subfamily H member 2)
- SLC22A1 (solute carrier family 22 member 1)
- REN (renin)
- ADRB1 (adrenoceptor beta 1)
- CASP3 (caspase 3)
- HCN4 (hyperpolarization activated cyclic nucleotide gated potassium channel 4)
- ABCB1 (ATP binding cassette subfamily B member 1)
- MAPK1 (mitogen-activated protein kinase 1)
- CYP2D6 (cytochrome P450 family 2 subfamily D member 6 (gene/pseudogene))
- MAPK3 (mitogen-activated protein kinase 3)
- CYP3A4 (cytochrome P450 family 3 subfamily A member 4)
- BAX (BCL2 associated X, apoptosis regulator)
- SLC22A3 (solute carrier family 22 member 3)
- MYH7 (myosin heavy chain 7)
- INS (insulin)
- ADRB2 (adrenoceptor beta 2)
- SLC22A2 (solute carrier family 22 member 2)
- VEGFA (vascular endothelial growth factor A)
- NPPA (natriuretic peptide A)
- CAT (catalase)
- TNF (tumor necrosis factor)
- EGR1 (early growth response 1)
- FOS (Fos proto-oncogene, AP-1 transcription factor subunit)
- PRL (prolactin)
- NUPR1 (nuclear protein 1, transcriptional regulator)
- ADRB3 (adrenoceptor beta 3)
- BCL2 (BCL2 apoptosis regulator)
- CYP2C9 (cytochrome P450 family 2 subfamily C member 9)
- MYC (MYC proto-oncogene, bHLH transcription factor)
- IL6 (interleukin 6)
- RYR2 (ryanodine receptor 2)
- CASP9 (caspase 9)
- SLC22A4 (solute carrier family 22 member 4)
- MPO (myeloperoxidase)
- ASNS (asparagine synthetase (glutamine-hydrolyzing))
- IL1B (interleukin 1 beta)
- NOS3 (nitric oxide synthase 3)
- NOS2 (nitric oxide synthase 2)
